Organism: Drosophila melanogaster
Source: FlyEnrichr library GO Biological Process GeneRIF Predicted zscore
Set type: genes predicted for the term from their co-expression with genes already linked to it

Genes (67):
18w, Ask1, bowl, chm, Cip4, ck, CtBP, da, DCP2, dia, Delta, dlp, drl, ec, EcR, ed, Egfr, Fas3, fj, ft, fz, fz2, Gli, Gug, gukh,
hh, hid, Hsf, Inx2, jing, jub, Kdm2, klar, kug, l(2)gl, mew, Mi-2, mirr, nkd, Nrg, Nrx-IV, ogre, pk, PlexA, PlexB, Polr2A, pon, Ptp10D, Ptp4E, pzg,
rictor, Rme-8, robo2, Rok, rols, S, shg, Sirt1, Spt6, stx, tkv, Tollo, mTor, trn, ttk, Ubr3, wnd

Gene set: negative regulation of proteolysis (GO:0045861)
